Organism: Homo sapiens
Source: Probes & Drugs

Targets (4):
- PLK4 (polo like kinase 4): biochemical pActivity 8.42
- CYP3A4 (cytochrome P450 family 3 subfamily A member 4): biochemical pActivity 5.0
- CYP2C9 (cytochrome P450 family 2 subfamily C member 9): biochemical pActivity 6.05
- CYP2C19 (cytochrome P450 family 2 subfamily C member 19): biochemical pActivity 5.82

Compound: PD085427
